# Anophthalmia_Microphthalmia_Coloboma

Organism: Homo sapiens
Source: PanelApp Australia gene panels (green: diagnostic grade; amber: borderline; red: low evidence)

This panel was developed and is maintained by VCGS, and contains genes associated with isolated and syndromic anophthalmia, microphthalmia and coloboma. This panel has been compared against the Genomics England PanelApp 'Anophthalmia or Microphthalmia' v1.31 and 'Ocular coloboma' v1.38 panels, with discrepancies reviewed and reciprocal feedback provided to Genomics England.

Genes on the panel (103):
- BMP3 (bone morphogenetic protein 3): amber, (monoallelic; coloboma, MONDO:0001476; microphthalmia, MONDO:0021129) PMID:35089417
- SIX6 (SIX homeobox 6): green, (biallelic; Optic disc anomalies with retinal and/or macular dystrophy, MIM# 212550) PMID:23167593 PMID:24702266
- ABCB6 (ATP binding cassette subfamily B member 6 (LAN blood group)): red, (monoallelic; Microphthalmia, isolated, with coloboma 7 MIM#614497) PMID:22226084 PMID:24281366
- HESX1 (HESX homeobox 1): red, (both monoallelic and biallelic; Septooptic dysplasia, MIM# 182230) PMID:11136712
- KIF15 (kinesin family member 15): red, (biallelic; Braddock-Carey syndrome 2 - MIM#619981) PMID:28150392
- CDK5RAP2 (CDK5 regulatory subunit associated protein 2): green, (biallelic; Microcephaly 3, primary, autosomal recessive, MIM#	604804) PMID:32015000
- GJA8 (gap junction protein alpha 8): green, (monoallelic; Cataract 1, multiple types, MIM# 116200; Microphthalmia) PMID:30498267 PMID:29464339
- MFRP (membrane frizzled-related protein): green, (biallelic; Microphthalmia, isolated 5, MIM# 611040) PMID:17167404 PMID:18554571
- EPHA2 (EPH receptor A2): green, (both monoallelic and biallelic; microphthalmia, MONDO:0021129, EPHA2-related) PMID:35918037
- VPS35L (VPS35 endosomal protein sorting factor like): amber, (biallelic; Ritscher-Schinzel syndrome-3 (RTSC3), MIM#619135) PMID:25434475 PMID:31712251
- WNT7B (Wnt family member 7B): green, (biallelic; Pulmonary hypoplasia, Diaphragmatic anomalies, Anophthalmia/microphthalmia and Cardiac defects syndrome; Multiple congenital anomalies/dysmorphic features syndr) PMID:35790350
- C12orf57 (chromosome 12 open reading frame 57): green, (biallelic; Temtamy syndrome, MIM#218340)
- HMX1 (H6 family homeobox 1): green, (biallelic; Oculoauricular syndrome, MIM#612109)
- PDGFRA (platelet derived growth factor receptor alpha): red, (monoallelic; coloboma MONDO#0001476, PDGFRA-related) PMID:35034853
- RAX (retina and anterior neural fold homeobox): green, (biallelic; Microphthalmia, isolated 3, MIM# 611038) PMID:14662654 PMID:18783408
- ANK3 (ankyrin 3): amber, (monoallelic; coloboma MONDO#0001476, ANK3-related) PMID:35034853
- STRA6 (signaling receptor and transporter of retinol STRA6): green, (biallelic; Microphthalmia, isolated, with coloboma 8, MIM# 601186; Microphthalmia, syndromic 9, MIM# 601186) PMID:17273977 PMID:17503335
- PXDN (peroxidasin): green, (biallelic; Anterior segment dysgenesis 7, with sclerocornea, MIM# 269400) PMID:21907015 PMID:24939590
- COL4A1 (collagen type IV alpha 1 chain): green, (monoallelic; Brain small vessel disease with or without ocular anomalies, MIM#175780) PMID:24628545
- TFAP2A (transcription factor AP-2 alpha): green, (monoallelic; Branchiooculofacial syndrome, MIM# 113620) PMID:19206157 PMID:19685247
- MYH10 (myosin heavy chain 10): amber, (monoallelic; Neurodevelopmental disorder, MONDO:0700092, MYH10-related) PMID:40044823
- GDF3 (growth differentiation factor 3): red, (monoallelic; Microphthalmia with coloboma 6, OMIM #613703; Microphthalmia, isolated 7, OMIM # 613704)
- NR6A1 (nuclear receptor subfamily 6 group A member 1): green, (monoallelic; Oculovertebral syndrome, MIM# 621277) PMID:39606382
- SOX2 (SRY-box transcription factor 2): green, (monoallelic; Microphthalmia, syndromic 3, MIM# 206900; Optic nerve hypoplasia and abnormalities of the central nervous system, MIM# 206900) PMID:30450772 PMID:28121235
- HCCS (holocytochrome c synthase): green, (x-linked; Linear skin defects with multiple congenital anomalies 1, MIM# 309801) PMID:17033964 PMID:30068298
- CHD7 (chromodomain helicase DNA binding protein 7): green, (monoallelic; CHARGE syndrome, MIM# 214800)
- ACTB (actin beta): green, (monoallelic; Baraitser-Winter syndrome 1, MIM#243310)
- RAB3GAP1 (RAB3 GTPase activating protein catalytic subunit 1): green, (biallelic; Warburg micro syndrome 1, MIM# 600118) PMID:15696165 PMID:20512159
- SALL4 (spalt like transcription factor 4): green, (monoallelic; Duane-radial ray syndrome, MIM#607323)
- VAX1 (ventral anterior homeobox 1): red, (biallelic; Microphthalmia, syndromic 11, MIM# 614402) PMID:22095910
- RHOA (ras homolog family member A): green, (other; Ectodermal dysplasia with facial dysmorphism and acral, ocular, and brain anomalies, somatic mosaic, MIM# 618727) PMID:31570889 PMID:40414526
- CDK20 (cyclin dependent kinase 20): green, (biallelic; Lemire-Marshall-Drivas-Chitayat syndrome, MIM# 621676) PMID:42409022
- SALL2 (spalt like transcription factor 2): red, (biallelic; Coloboma, ocular, autosomal recessive, MIM#16820) PMID:24412933
- WLS (Wnt ligand secretion mediator): green, (biallelic; Zaki syndrome, MIM#619648)
- BMPR1B (bone morphogenetic protein receptor type 1B): green, (monoallelic; coloboma MONDO#0001476, BMPR1B-related) PMID:35034853
- CRIM1 (cysteine rich transmembrane BMP regulator 1): amber, (monoallelic; Microphthalmia, MONDO:0021129, CRIM1-related) PMID:40114969 PMID:33418956
- OCRL (OCRL inositol polyphosphate-5-phosphatase): green, (x-linked; Lowe syndrome, MIM# 309000)
- FAT1 (FAT atypical cadherin 1): green, (biallelic; Focal segmental glomerulosclerosis (MONDO:0100313), FAT1-related) PMID:30862798 PMID:26905694
- TENM3 (teneurin transmembrane protein 3): green, (biallelic; Microphthalmia, syndromic 15, MIM#615145; coloboma) PMID:30513139 PMID:22766609
- RARA (retinoic acid receptor alpha): red, (monoallelic; Syndromic chorioretinal coloboma) PMID:31343737
- RBMX (RNA binding motif protein X-linked): green, (x-linked; Intellectual developmental disorder, syndromic 11, Shashi type, MIM#300238; Gustavson syndrome, MIM# 309555) PMID:25256757 PMID:34260915
- ALDH1A3 (aldehyde dehydrogenase 1 family member A3): green, (biallelic; Microphthalmia, isolated 8, MIM# 615113) PMID:23312594 PMID:23591992
- TBC1D20 (TBC1 domain family member 20): green, (biallelic; Warburg micro syndrome 4, MIM# 615663) PMID:24239381
- ZRSR2 (zinc finger CCCH-type, RNA binding motif and serine/arginine rich 2): amber, (x-linked; Orofaciodigital syndrome XXI, MIM# 301132) PMID:38158857
- PACS1 (phosphofurin acidic cluster sorting protein 1): green, (monoallelic; Schuurs-Hoeijmakers syndrome, MIM#	615009) PMID:32672908
- B3GLCT (beta 3-glucosyltransferase): green, (biallelic; Peters-plus syndrome, MIM#261540)
- RAB18 (RAB18, member RAS oncogene family): green, (biallelic; Warburg micro syndrome 3, MIM# 614222) PMID:11237903 PMID:23420520
- PAX6 (paired box 6): green, (monoallelic; Microphthalmia; Coloboma, ocular, MIM# 120200) PMID:31700164 PMID:30986449
- WDR37 (WD repeat domain 37): green, (monoallelic; Neurooculocardiogenitourinary syndrome, MIM# 618652) PMID:31327508 PMID:31327508
- CC2D2A (coiled-coil and C2 domain containing 2A): green, (biallelic; COACH syndrome 2, MIM# 619111)
- RPGRIP1L (RPGRIP1 like): amber, (biallelic; COACH syndrome, MIM#216360)
- SMOC1 (SPARC related modular calcium binding 1): green, (biallelic; Microphthalmia with limb anomalies, MIM# 206920) PMID:21194678 PMID:21194680
- ASXL1 (ASXL transcriptional regulator 1): green, (monoallelic; Bohring-Opitz syndrome , MIM#605039) PMID:29446906
- CDH4 (cadherin 4): red, (monoallelic; coloboma MONDO#0001476, CDH4-related) PMID:35034853
- MPDZ (multiple PDZ domain crumbs cell polarity complex component): green, (biallelic; Hydrocephalus, congenital, 2, with or without brain or eye anomalies, MIM# 615219) PMID:28556411 PMID:36429029
- NHS (NHS actin remodeling regulator): green, (x-linked; Nance-Horan syndrome, MIM# 302350)
- PRR12 (proline rich 12): green, (monoallelic; Neuroocular syndrome, MIM#619539; Complex microphthalmia) PMID:33314030 PMID:29556724
- PORCN (porcupine O-acyltransferase): green, (other; Focal dermal hypoplasia, MIM#305600)
- PAX2 (paired box 2): green, (monoallelic; Papillorenal syndrome, MIM# 120330; Renal coloboma syndrome, MONDO:0007352) PMID:21654726
- NDP (norrin cystine knot growth factor NDP): green, (x-linked; Norrie disease, MIM# 310600)
- SHH (sonic hedgehog signaling molecule): green, (monoallelic; Microphthalmia with coloboma 5, MIM# 611638; Holoprosencephaly 3, MIM# 142945) PMID:21976454 PMID:12503095
- SIX3 (SIX homeobox 3): green, (monoallelic; Holoprosencephaly 2, MIM# 157170) PMID:21976454
- OTX2 (orthodenticle homeobox 2): green, (monoallelic; Microphthalmia, syndromic 5, MIM# 610125) PMID:24859618
- BCOR (BCL6 corepressor): green, (x-linked; Microphthalmia, syndromic 2, MIM# 300166; Oculofaciocardiodental syndrome) PMID:29974297
- CLDN19 (claudin 19): green, (biallelic; Hypomagnesemia 5, renal, with ocular involvement, MIM#248190)
- SMO (smoothened, frizzled class receptor): green, (monoallelic; Curry-Jones syndrome, somatic mosaic, MIM#601707)
- NAA10 (N-alpha-acetyltransferase 10, NatA catalytic subunit): green, (x-linked; Microphthalmia, syndromic 1, MIM# 309800) PMID:30842225 PMID:24431331
- IKBKG (inhibitor of nuclear factor kappa B kinase regulatory subunit gamma): green, (x-linked; Incontinentia pigmenti, MIM# 308300)
- CAPN15 (calpain 15): green, (biallelic; Oculogastrointestinal neurodevelopmental syndrome	619318; microphthalmia HP:0000568) PMID:32885237
- POMT1 (protein O-mannosyltransferase 1): green, (biallelic; Muscular dystrophy-dystroglycanopathy (congenital with brain and eye anomalies), type A, 1 236670; Walker-Walburg syndrome)
- RERE (arginine-glutamic acid dipeptide repeats): green, (monoallelic; Neurodevelopmental disorder with or without anomalies of the brain, eye, or heart, MIM# 616975) PMID:27087320 PMID:23451234
- KIF17 (kinesin family member 17): red, (biallelic; Microphthalmia, isolated, with coloboma MONDO:0000170, KIF17-related) PMID:33922911 PMID:30458707
- ACTG1 (actin gamma 1): green, (monoallelic; Baraitser-Winter syndrome 2, MIM#614583)
- NHEJ1 (non-homologous end joining factor 1): red, (biallelic; Microphthalmia/coloboma, MIM# 13	620968) PMID:37580330
- TOGARAM1 (TOG array regulator of axonemal microtubules 1): amber, (biallelic; Joubert syndrome 37, MIM# 619185; Cleft of the lip and palate) PMID:32747439 PMID:32453716
- VSX2 (visual system homeobox 2): green, (biallelic; Microphthalmia with coloboma 3, MIM# 610092; Microphthalmia, isolated 2, MIM# 610093) PMID:15257456 PMID:17661825
- PUF60 (poly(U) binding splicing factor 60): green, (monoallelic; Verheij syndrome, MIM#615583)
- FBXW11 (F-box and WD repeat domain containing 11): green, (monoallelic; Neurodevelopmental, eye, jaw, and digital syndrome (NDEJD), MIM#618914; Intellectual disability)
- ARHGAP35 (Rho GTPase activating protein 35): green, (monoallelic; Developmental defect of the eye (MONDO:0020145), ARHGAP35-related)
- RARB (retinoic acid receptor beta): green, (both monoallelic and biallelic; Microphthalmia, syndromic 12, MIM# 615524) PMID:30880327 PMID:30281527
- FZD5 (frizzled class receptor 5): green, (monoallelic; Microphthalmia/coloboma 11, MIM# 620731) PMID:32737437 PMID:26908622
- MAB21L2 (mab-21 like 2): green, (monoallelic; Microphthalmia/coloboma and skeletal dysplasia syndrome, MIM# 615877) PMID:24906020 PMID:25719200
- BMP4 (bone morphogenetic protein 4): green, (monoallelic; Microphthalmia, syndromic 6, MIM# 607932) PMID:21340693 PMID:31053785
- FOXE3 (forkhead box E3): green, (biallelic; Anterior segment dysgenesis 2, multiple subtypes, MIM# 610256) PMID:27218149 PMID:21150893
- MAB21L1 (mab-21 like 1): green, (both monoallelic and biallelic; Cerebellar, ocular, craniofacial, and genital syndrome	OMIM#618479; Microphthalmia MONDO:0021129, MAB21L1-related) PMID:27103078 PMID:30487245
- LRP2 (LDL receptor related protein 2): green, (biallelic; Donnai-Barrow syndrome, MIM#222448) PMID:17632512
- PITX3 (paired like homeodomain 3): green, (monoallelic; Anterior segment dysgenesis 1, multiple subtypes, MIM# 107250; Cataract 11, multiple types, MIM# 610623) PMID:29405783
- MYRF (myelin regulatory factor): green, (monoallelic; Nanophthalmos 1, MIM# 600165) PMID:31048900 PMID:31172260
- RAB3GAP2 (RAB3 GTPase activating non-catalytic protein subunit 2): green, (biallelic; Warburg micro syndrome 2, MIM# 614225) PMID:23420520 PMID:20967465
- PRDM15 (PR/SET domain 15): green, (biallelic; Galloway-Mowat syndrome MONDO:0009627, PRDM15-related) PMID:31950080
- YAP1 (Yes1 associated transcriptional regulator): green, (monoallelic; Coloboma, ocular, with or without hearing impairment, cleft lip/palate, and/or mental retardation, MIM#120433) PMID:24462371 PMID:27267789
- TMEM98 (transmembrane protein 98): green, (monoallelic; Nanophthalmos 4 MIM#615972) PMID:24852644 PMID:26392740
- TBC1D32 (TBC1 domain family member 32): green, (biallelic; Alsahan-Harris syndrome, MIM#621307) PMID:31130284 PMID:36826837
- PRSS56 (serine protease 56): green, (biallelic; Microphthalmia, isolated 6, MIM# 613517) PMID:21532570 PMID:23127749
- SMCHD1 (structural maintenance of chromosomes flexible hinge domain containing 1): green, (monoallelic; Bosma arhinia microphthalmia syndrome (MIM#603457); Arhinia, choanal atresia, microphthalmia MONDO:0011323) PMID:28067911 PMID:31243061
- RBP4 (retinol binding protein 4): green, (monoallelic; Microphthalmia, isolated, with coloboma 10	MIM#616428) PMID:25910211 PMID:29178648
- FAM111A (FAM111 trypsin like peptidase A): green, (monoallelic; Kenny-Caffey syndrome, type 2, MIM@	127000) PMID:32996714 PMID:23684011
- CDON (cell adhesion associated, oncogene regulated): amber, (biallelic; Coloboma)
- GJA1 (gap junction protein alpha 1): green, (both monoallelic and biallelic; Oculodentodigital dysplasia, autosomal recessive, MIM# 257850; Oculodentodigital dysplasia, MIM# 164200) PMID:19338053
- PIGL (phosphatidylinositol glycan anchor biosynthesis class L): green, (biallelic; CHIME syndrome, MIM# 280000, MONDO:0010221) PMID:22444671 PMID:31535386
- MITF (melanocyte inducing transcription factor): green, (biallelic; COMMAD syndrome, MIM# 617306) PMID:27889061 PMID:32541011
- MIR204 (microRNA 204): green, (monoallelic; Retinal dystrophy and iris coloboma with or without cataract (MIM#616722)) PMID:26056285 PMID:37321975
- TENM1 (teneurin transmembrane protein 1): red, (unknown)

Parent terms: is a Ophthalmological disorders
